Organism: Mus musculus
Source: TFLink, small-scale evidence

Targets (5):
- Birc2 (baculoviral IAP repeat-containing 2): inferred by curator [TRRUST]; PMID 16982744, 29087512
- Birc3 (baculoviral IAP repeat-containing 3): inferred by curator [TRRUST]; PMID 16982744, 29087512
- Mapk8ip1 (mitogen-activated protein kinase 8 interacting protein 1): inferred by curator [TRRUST]; PMID 15878163, 29087512
- Nr5a1 (nuclear receptor subfamily 5, group A, member 1): inferred by curator [TRRUST]; PMID 29087512, 22199361
- Trp53 (transformation related protein 53): inferred by curator [TRRUST]; PMID 29087512, 15364927

Transcription factor: Daxx (Fas death domain-associated protein)
